microRNA set: TROAP
Species: Homo sapiens
Database: miEAA, miRTarBase mature

microRNAs (4):
hsa-miR-484, hsa-miR-215-5p, hsa-miR-192-5p, hsa-miR-615-3p
